Disease: Ichthyosis Congenita I
Species: Homo sapiens
Database: DisGeNET, curated associations
UMLS: C4551630
Class: Disease or Syndrome

Associated genes (4):
- TGM1 (transglutaminase 1): score 0.90; CTD, GENOMICS_ENGLAND, UNIPROT; 7 papers
- ALOX12B (arachidonate 12-lipoxygenase, 12R type): score 0.30; CTD; 1 papers
- ABCA12 (ATP binding cassette subfamily A member 12): score 0.30; CTD; 1 papers
- ALOXE3 (arachidonate epidermal lipoxygenase 3): score 0.30; CTD; 1 papers
